GO term: proton motive force-driven mitochondrial ATP synthesis
Species: Candidozyma auris
Database: Gene Ontology annotations
Description: The chemical reactions and pathways resulting in the formation of ATP driven by transport of protons across a mitochondrial membrane to generate an electrochemical gradient (proton-motive force).
Identifier: GO:0042776
Parent terms: is a proton motive force-driven ATP synthesis; part of oxidative phosphorylation
Aspect: biological process
Evidence codes: IEA electronic annotation

Genes annotated directly (1):
- B9J08_003508: acts upstream of or within, IEA
